dimethylargininase activity
Sus scrofa, Gene Ontology annotations

Catalysis of the reaction: N(G),N(G)-dimethyl-L-arginine + H2O = dimethylamine + L-citrulline.

Identifier: GO:0016403
Parent terms: is a hydrolase activity, acting on carbon-nitrogen (but not peptide) bonds, in linear amidines
Aspect: molecular function
Evidence codes: IBA biological aspect of ancestor; IEA electronic annotation

Genes annotated directly (1):
- DDAH1 (dimethylarginine dimethylaminohydrolase 1): enables, IBA; IEA
